# WWP1 (WW domain containing E3 ubiquitin protein ligase 1)

Organism: Homo sapiens
Source: RegNetwork

Targets (3):
- ERBB4 (erb-b2 receptor tyrosine kinase 4)
- SPART (spartin)
- TGFBR1 (transforming growth factor beta receptor 1)
